axonal fasciculation
Bos taurus, Gene Ontology annotations

The collection of axons into a bundle of rods, known as a fascicle.

Identifier: GO:0007413
Parent terms: is a neuron recognition; is a neuron projection fasciculation; part of axon development
Child terms with annotated genes: fasciculation of sensory neuron axon (2); fasciculation of motor neuron axon (1)
Aspect: biological process
Evidence codes: IBA biological aspect of ancestor; IEA electronic annotation; ISS sequence or structural similarity

Genes annotated directly (5):
- EPHB2 (EPH receptor B2): involved in, IEA
- CDK5R1 (cyclin dependent kinase 5 regulatory subunit 1): involved in, ISS; IEA
- CRTAC1 (cartilage acidic protein 1): involved in, IBA
- ARHGAP35 (Rho GTPase activating protein 35): involved in, IEA
- RTN4 (reticulon 4): involved in, IEA

Further genes annotated to more specific terms (2):
EPHA4 MEGF8
